Organism: Caenorhabditis elegans
Source: WormEnrichr library GO Biological Process AutoRIF Predicted zscore
Set type: genes predicted for the term from their co-expression with genes already linked to it

Genes (200):
ser-3, tom-1, unc-64, bar-1, nrx-1, unc-26, gon-2, nhx-4, eat-6, gpa-7, tbc-14, mfsd-6, tbc-8, sma-9, scyl-1, unc-73, adm-2, Y75B8A.13, tftc-1, unc-70, unc-14, rbc-2, gck-4, rabx-5, unc-53,
pitp-1, xbx-5, nkb-1, pad-1, cyld-1, ncr-1, camt-1, dkf-2, ced-1, daf-5, M02E1.1, fnip-2, hum-1, hecd-1, lgc-39, R04E5.8, hif-1, trk-1, ipla-2, fmil-1, rgs-6, dnbp-1, slo-2, clp-4, Y54G2A.26,
unc-80, nhr-6, rpm-1, C44H9.5, lst-6, mtm-10, gpcp-1, egl-10, vab-10, olrn-1, bris-1, par-1, mca-3, B0546.3, unc-2, Y71H2B.8, gcy-28, dyn-1, lrp-2, zfh-2, unc-33, pdfr-1, egl-19, cdh-1, rbf-1,
gap-1, npr-28, nhl-2, acy-4, nxf-1, klp-4, mef-2, C34F6.10, T28B11.1, akap-1, lin-59, lfi-1, cebp-1, dlk-1, unc-16, chc-1, mpz-1, unc-9, syg-1, C15H9.4, gem-1, ptp-3, unc-13, plc-1, nhr-88,
vps-50, daf-8, cla-1, mig-39, hda-4, trp-2, dmsr-8, pifk-1A, pld-1, hpo-11, hgap-2, unc-79, scpr-1, che-3, ilcr-1, nsf-1, Y50D7A.8, daf-2, pde-4, Y39G10AR.11, vhp-1, egl-8, T04C9.1, larp-1, cfi-1,
frm-1, egl-4, tax-6, dip-2, zfp-1, unc-10, unc-104, pkc-1, cest-26, frm-7, ssl-1, gbb-1, unc-116, Y43F8C.3, mrck-1, jac-1, pezo-1, vab-1, rbc-1, fhip-1, abts-3, osm-1, wdfy-3, dop-2, egl-2,
jnk-1, dgk-5, unc-34, phkb-1, nep-11, qui-1, zoo-1, let-765, hipr-1, nca-2, aakg-1, T23F2.2, mig-38, slo-1, F28C1.3, T19D12.6, pis-1, F32B5.7, unc-103, ida-1, bug-1, jip-1, mgl-2, kcc-2, tub-2,
plx-1, magi-1, glt-4, T12A7.2, aex-3, Y71G10AR.4, F21D12.3, K05F1.6, ckr-2, skn-1, cpna-5, twk-2, unc-44, pde-2, unc-11, unc-18, lin-14, sax-7, grk-2, rimb-1, tpa-1, cab-1, dgk-1, T28D6.5, epg-5

Gene list: endosome to lysosome transport (GO:0008333)
